Endo-Ova
Homo sapiens, Enrichr library Enrichr Users Contributed Lists 2020

Set type: gene lists contributed by users
Resource: https://maayanlab.cloud/Enrichr

Genes (453):
ABCB6, ACTB, ACTN4, AGR2, AGT, AGTR1, AHR, AHSA1, AIMP2, AKAP13, AKR1B1, AKR1C1, AKR1C2, AKR1C3, AKR1C4, AKT1, ALB, ALOX15, AMH, AMHR2, ANGPT1, ANGPT2, ANKRD1, ANXA2, ANXA2P2,
APEX1, APOA2, APOE, AQP5, AR, AREG, ARID1A, ARNT, ATM, AXL, B2M, BAX, BCL2, BCL2L1, BDNF, BECN1, BIRC2, BIRC3, BIRC5, BMP4, BMPR1B, BNC2, BRAF, BRCA1, BRCA2,
BRD2, BSG, C3, CARM1, CAT, CCL2, CCL25, CCL5, CCNA2, CCNB1, CCND1, CCNE2, CCR1, CCR2, CCR9, CD44, CD47, CD55, CD68, CD82, CDC42, CDH1, CDK1, CDK6, CDKN1B,
CDKN2A, CDKN2B, CDKN3, CHD5, CIB1, CLDN1, CLDN3, CLDN4, COL18A1, COMT, CREB1, CRH, CRHR1, CRHR2, CRIPTO, CRIPTO3, CRISPLD2, CRK, CSF1, CSF1R, CSF2, CSH1, CSH2, CSHL1, CTLA4,
CTNNB1, CXCL1, CXCL12, CXCL2, CXCL3, CXCR2, CXCR3, CXCR4, CYP17A1, CYP19A1, CYP1A1, CYP1A2, CYP1B1, CYP2B6, DCLRE1C, DCN, DCTN6, DICER1, DKK1, DLL4, DNMT1, DNMT3A, DNMT3B, DPP4, DRD2,
DUSP1, DUSP2, EBAG9, EGF, EGFR, EGR1, EIF4EBP1, ELAVL1, EPHB2, EPO, EPOR, ERBB2, ESR1, ESR2, ETS1, F2R, F2RL1, F3, FBLN1, FBN1, FEN1, FGF1, FGF2, FGFR2, FKBP5,
FLT1, FN1, FOS, FOXO1, FOXP3, FSHR, FST, GABPA, GALT, GATA2, GATA6, GH1, GH2, GHRH, GJA1, GNRHR, GORASP1, GPER1, GPNMB, GRAP2, GREB1, GSTK1, GSTM1, GSTM2, GSTM5,
GSTP1, GSTT1, HBEGF, HDAC1, HDAC2, HGF, HIF1A, HLA-DRB1, HLA-DRB3, HLA-DRB4, HLA-DRB5, HMGA1, HMGA2, HMGB1, HNF1B, HOXA10, HOXA11, HP, HPGDS, HPR, HPSE, HSD17B1, HSD17B13, HSD17B2, HSD17B7,
HSPA14, HSPA4, HSPD1, ICAM1, IDO1, IFI27, IFI27L1, IFI27L2, IFNG, IGF1, IGF1R, IGFBP1, IGFBP3, IGFBP7, IL10, IL11, IL13, IL15, IL16, IL17A, IL18, IL1A, IL1B, IL1R1, IL1RN,
IL2, IL33, IL4, IL6, IL7R, INHA, INHBA, INHBE, INSR, IRS2, ISG20, ITGA2, ITGA5, ITGAV, ITGB1, ITGB3, JAK1, JUN, KDR, KITLG, KLF11, KLRC4-KLRK1, KLRK1, KRAS, L1CAM,
LEP, LEPR, LGALS1, LGALS4, LILRA1, LILRA2, LILRA3, LILRA4, LILRA6, LILRB1, LILRB2, LILRB5, LINC02210-CRHR1, LPAR3, MAP2K1, MAP2K7, MAP3K4, MAPK1, MAPK14, MAPK3, MAPK8, MDK, MED1, MET, MIF,
MIR10B, MIR135B, MIR141, MIR145, MIR17, MIR200A, MIR200B, MIR20A, MIR210, MIR22, MIRLET7B, MLH1, MMP1, MMP13, MMP14, MMP2, MMP3, MMP7, MMP9, MPO, MRC1, MSC, MSH6, MSI1, MSMB,
MST1R, MT-CO2, MTA1, MTOR, MUC1, MUC16, MUC4, NAT1, NAT2, NBR1, NECTIN4, NEDD4L, NFE2L2, NFKB1, NFKBIA, NME1, NOS1, NOS2, NOS3, NOTCH1, NOTCH4, NQO1, NR1I2, NR2C2, NR2F2,
NR3C1, NR5A1, NRP1, NTRK1, NTRK2, NTRK3, OLFM4, PAK1, PAK4, PAPPA, PAX2, PAX8, PCNA, PDGFA, PDGFRA, PDIA3, PF4, PF4V1, PGF, PGR, PIK3CA, PIK3CB, PIK3CD, PIK3CG, PLA2G2A,
PLAU, PLG, PLK1, POLD1, POLDIP2, POLE, PON1, POU5F1, POU5F1B, PPARA, PPARG, PPP2R1A, PPP3CA, PRL, PRLR, PROK1, PRRT2, PSMD9, PTEN, PTGS2, PTN, QRSL1, RAF1, RARB, RB1,
RBP1, RBPJ, RELA, RETN, RNASE2, RNASE3, RNF19A, ROCK1, RUNX1, S100A4, S100A6, SALL4, SDC1, SERPINE1, SERPINF1, SFRP1, SFRP4, SKP2, SLC2A1, SLC2A4, SLC52A1, SLC52A2, SLCO6A1, SLPI, SMAD2,
SMAD3, SNCG, SOD2, SOX2, SPARCL1, SPP1, SRC, SRD5A2, SST, STAR, STAT3, STC2, STIP1, SULT1E1, SYNE1, SYT1, TACSTD2, TCF3, TEK, TERT, TET1, TET3, TGFB1, TGFBI, THBS1,
THRA, TICAM2, TIMP1, TIMP2, TLR4, TMED7, TMED7-TICAM2, TNF, TNFRSF1A, TNFRSF21, TNFSF10, TP53, TXN, UCN, VCAM1, VCAN, VDR, VEGFA, VEGFC, VTN, WNK1, WNT3A, WNT4, WNT7A, WT1,
XRCC1, YAP1, ZNF217
